carbohydrate:proton symporter activity
Arabidopsis thaliana, Gene Ontology annotations

Enables the transfer of a solute or solutes from one side of a membrane to the other according to the reaction: carbohydrate(out) + H+(out) = carbohydrate(in) + H+(in).

Identifier: GO:0005351
Synonyms: proton:sugar symporter activity; sugar:hydrogen symporter activity
Parent terms: is a carbohydrate:monoatomic cation symporter activity; is a solute:proton symporter activity
Child terms with annotated genes: maltose:proton symporter activity (1); sucrose:proton symporter activity (10); hexose:proton symporter activity (2)
Aspect: molecular function
Evidence codes: IBA biological aspect of ancestor; IDA direct assay; IEA electronic annotation

Genes annotated directly (2):
- PGLCT (plastidic GLC translocator): enables, IBA
- PMT5 (polyol/monosaccharide transporter 5): enables, IDA PMID:15598803; IEA

Genes annotated directly: enables, IEA (5):
AT2G18480, AT2G20780, PMT1, PMT2, PMT6

Further genes annotated to more specific terms (12):
SUT4 SUT2 SUC8 SUC1 SUC5 STP4 SUC6 SUC9 AT3G19940 MSS1 SUC2 SUC7
